THO complex
Aspergillus nidulans FGSC A4, Gene Ontology annotations

The THO complex is a nuclear complex that is required for transcription elongation through genes containing tandemly repeated DNA sequences. The THO complex is also part of the TREX (TRanscription EXport) complex that is involved in coupling transcription to export of mRNAs to the cytoplasm. In S. cerevisiae, it is composed of four subunits: Hpr1p, Tho2p, Thp1p, and Mft1p, while the human complex is composed of 7 subunits.

Identifier: GO:0000347
Parent terms: is a nuclear protein-containing complex
Child terms with annotated genes: THO complex part of transcription export complex (4)
Aspect: cellular component
Evidence codes: IEA electronic annotation

Genes annotated directly (1):
- ANIA_02226 (putative THO complex component (Rlr1)): part of, IEA

Further genes annotated to more specific terms (3):
ANIA_03651, ANIA_06175, ANIA_07013
